Gene list: GOCC_RIPOPTOSOME
Species: Mus musculus
Database: MSigDB 2026.2.Mm, GO cellular component
Description: ripoptosome
Exact source: GO:0097342

Members (6):
Casp8 Cflar Fadd Ripk1 Ripk3 Ticam1
